peptidyl-proline 3-dioxygenase activity
Bos taurus, Gene Ontology annotations

Catalysis of the reaction: peptidyl L-proline + 2-oxoglutarate + O2 = peptidyl trans-3-hydroxy-L-proline + succinate + CO2.

Identifier: GO:0031544
Parent terms: is a peptidyl-proline dioxygenase activity
Child terms with annotated genes: procollagen-proline 3-dioxygenase activity (3)
Aspect: molecular function
Evidence codes: ISS sequence or structural similarity

Genes annotated directly (1):
- OGFOD1 (2-oxoglutarate and iron dependent oxygenase domain containing 1): enables, ISS

Further genes annotated to more specific terms (3):
P3H3 P3H2 P3H1
